TCP20 (AT3G27010)
Arabidopsis thaliana, AGRIS AtRegNet

DAP-seq targets, PMID 27203113 (908):
4CL1, AAH, ABCB21, ABCB23, ABCG29, ABCG41, ABCG5, ACL5, ACP4, ACR9, ACYB-2, ADS1, AFH14, AFO, AGL104, AGL21, AGL42, AGL6, AGO9, AHL18, AHL19, AHL22, APC6, APL, APT1,
APX1, ARF19, ARI11, ARK2, ARP4, ARV2, ASE2, ASL15, ASY1, AT1G01073, AT1G01320, AT1G02020, AT1G02228, AT1G02391, AT1G02660, AT1G03830, AT1G04150, AT1G04480, AT1G04990, AT1G05135, AT1G05650, AT1G05835, AT1G06002, AT1G06170, AT1G06580,
AT1G07025, AT1G07870, AT1G09390, AT1G10880, AT1G11265, AT1G12190, AT1G12230, AT1G12490, AT1G12990, AT1G13540, AT1G13940, AT1G14580, AT1G14810, AT1G15757, AT1G15800, AT1G19880, AT1G20070, AT1G20132, AT1G20390, AT1G20875, AT1G20880, AT1G20890, AT1G21400, AT1G22560, AT1G22910,
AT1G24256, AT1G24300, AT1G25520, AT1G27040, AT1G28280, AT1G28400, AT1G30440, AT1G30870, AT1G32460, AT1G33010, AT1G33420, AT1G33450, AT1G33860, AT1G33870, AT1G33910, AT1G34110, AT1G34230, AT1G35420, AT1G35614, AT1G36225, AT1G36360, AT1G36730, AT1G36732, AT1G37170, AT1G37669,
AT1G38185, AT1G38360, AT1G42050, AT1G42120, AT1G42200, AT1G42230, AT1G43005, AT1G43624, AT1G43690, AT1G43740, AT1G43760, AT1G43775, AT1G43940, AT1G43980, AT1G44040, AT1G44050, AT1G48080, AT1G50770, AT1G51840, AT1G52615, AT1G54430, AT1G54520, AT1G55535, AT1G58230, AT1G58320,
AT1G59910, AT1G60150, AT1G60890, AT1G61640, AT1G62290, AT1G62301, AT1G62480, AT1G63630, AT1G63640, AT1G64140, AT1G64142, AT1G64500, AT1G64560, AT1G66290, AT1G67328, AT1G68552, AT1G69000, AT1G70185, AT1G70620, AT1G70750, AT1G71110, AT1G71360, AT1G72175, AT1G72390, AT1G74330,
AT1G75810, AT1G76460, AT1G77040, AT1G77160, AT1G78020, AT1G78880, AT1G78882, AT1G79030, AT1G79470, AT1G80130, AT1G80440, AT1G80745, AT1G80831, AT2G01020, AT2G01023, AT2G01840, AT2G01990, AT2G02690, AT2G03250, AT2G04041, AT2G04510, AT2G04580, AT2G04795, AT2G05760, AT2G06125,
AT2G06140, AT2G06390, AT2G06540, AT2G06560, AT2G06590, AT2G06600, AT2G06680, AT2G06830, AT2G07160, AT2G07635, AT2G07770, AT2G07780, AT2G07791, AT2G08986, AT2G10250, AT2G10330, AT2G10590, AT2G10660, AT2G10910, AT2G11166, AT2G11405, AT2G11610, AT2G12330, AT2G12500, AT2G12640,
AT2G12945, AT2G13180, AT2G13542, AT2G13720, AT2G14180, AT2G14630, AT2G15160, AT2G15500, AT2G16420, AT2G16980, AT2G17410, AT2G18360, AT2G20380, AT2G21520, AT2G22426, AT2G22482, AT2G23020, AT2G23650, AT2G25520, AT2G27080, AT2G27980, AT2G28220, AT2G31080, AT2G31210, AT2G31218,
AT2G33280, AT2G33360, AT2G33640, AT2G34350, AT2G35880, AT2G36350, AT2G36360, AT2G37130, AT2G38255, AT2G38260, AT2G39950, AT2G41231, AT2G41250, AT2G41770, AT2G42100, AT2G42150, AT2G43160, AT2G43230, AT2G43340, AT2G44660, AT2G44730, AT2G44830, AT2G45230, AT2G45590, AT2G46380,
AT2G46550, AT2G46580, AT2G46670, AT2G47370, AT3G02290, AT3G02910, AT3G03670, AT3G04000, AT3G04850, AT3G05230, AT3G06130, AT3G06470, AT3G06770, AT3G07425, AT3G08640, AT3G08762, AT3G09000, AT3G10415, AT3G10610, AT3G11590, AT3G12290, AT3G12710, AT3G13760, AT3G14410, AT3G15200,
AT3G15220, AT3G15585, AT3G15602, AT3G15870, AT3G17020, AT3G18770, AT3G19550, AT3G20300, AT3G20640, AT3G22270, AT3G23540, AT3G24780, AT3G25700, AT3G25790, AT3G27210, AT3G27350, AT3G29220, AT3G29630, AT3G29791, AT3G29830, AT3G30320, AT3G30420, AT3G30582, AT3G30710, AT3G30715,
AT3G30724, AT3G30818, AT3G30834, AT3G31367, AT3G31420, AT3G32035, AT3G32899, AT3G32940, AT3G32970, AT3G32975, AT3G33055, AT3G33058, AT3G33069, AT3G33076, AT3G33080, AT3G33084, AT3G33100, AT3G33103, AT3G33106, AT3G33205, AT3G33572, AT3G41345, AT3G41761, AT3G41979, AT3G42047,
AT3G42190, AT3G42240, AT3G42316, AT3G42540, AT3G42590, AT3G42712, AT3G42716, AT3G42794, AT3G43070, AT3G43153, AT3G43175, AT3G43260, AT3G43270, AT3G43355, AT3G43402, AT3G43528, AT3G43740, AT3G43863, AT3G44005, AT3G44010, AT3G44093, AT3G44240, AT3G44245, AT3G44330, AT3G44370,
AT3G44380, AT3G44420, AT3G46430, AT3G46540, AT3G49230, AT3G50340, AT3G50651, AT3G52710, AT3G53950, AT3G55160, AT3G55420, AT3G55735, AT3G56060, AT3G56330, AT3G57810, AT3G57880, AT3G58430, AT3G58730, AT3G60760, AT3G61690, AT3G61826, AT3G62060, AT3G62725, AT3G63270, AT4G01280,
AT4G01330, AT4G02800, AT4G03310, AT4G03640, AT4G03860, AT4G04190, AT4G04316, AT4G04405, AT4G04460, AT4G05591, AT4G06474, AT4G06477, AT4G06497, AT4G06636, AT4G06700, AT4G07380, AT4G07515, AT4G07524, AT4G07820, AT4G07920, AT4G07932, AT4G08032, AT4G08050, AT4G08056, AT4G08078,
AT4G08110, AT4G08370, AT4G08450, AT4G08760, AT4G09875, AT4G10010, AT4G10500, AT4G10860, AT4G10940, AT4G12760, AT4G14135, AT4G14200, AT4G14350, AT4G16155, AT4G16380, AT4G16750, AT4G17560, AT4G17670, AT4G17800, AT4G18660, AT4G20180, AT4G20800, AT4G20840, AT4G20930, AT4G21213,
AT4G21437, AT4G22770, AT4G23440, AT4G23490, AT4G24060, AT4G24290, AT4G25070, AT4G25320, AT4G26555, AT4G28200, AT4G28240, AT4G28811, AT4G29090, AT4G29310, AT4G30770, AT4G30825, AT4G30830, AT4G30940, AT4G31441, AT4G31615, AT4G32020, AT4G32030, AT4G32920, AT4G33180, AT4G33440,
AT4G34310, AT4G34975, AT4G35320, AT4G35400, AT4G35750, AT4G35880, AT4G37950, AT4G38340, AT4G38900, AT4G39360, AT4G39780, AT4G39955, AT4G39985, AT5G01390, AT5G01881, AT5G02340, AT5G02580, AT5G03310, AT5G04310, AT5G04780, AT5G05910, AT5G06278, AT5G06590, AT5G06980, AT5G07590,
AT5G08139, AT5G09876, AT5G10340, AT5G10820, AT5G10990, AT5G11230, AT5G11430, AT5G13548, AT5G14230, AT5G14690, AT5G14790, AT5G15000, AT5G15070, AT5G15950, AT5G16250, AT5G17165, AT5G17262, AT5G17350, AT5G18130, AT5G18590, AT5G18610, AT5G19095, AT5G19760, AT5G20430, AT5G20880,
AT5G20970, AT5G21020, AT5G21070, AT5G21105, AT5G21280, AT5G21940, AT5G22520, AT5G23955, AT5G24155, AT5G24610, AT5G24810, AT5G24915, AT5G26590, AT5G26775, AT5G27920, AT5G28410, AT5G28497, AT5G28660, AT5G28667, AT5G28765, AT5G29015, AT5G29550, AT5G29560, AT5G29762, AT5G29890,
AT5G31804, AT5G31980, AT5G32053, AT5G32345, AT5G32404, AT5G32410, AT5G32471, AT5G33050, AT5G33300, AT5G33360, AT5G33393, AT5G33421, AT5G34358, AT5G34412, AT5G34431, AT5G35057, AT5G35240, AT5G35331, AT5G35336, AT5G35416, AT5G35601, AT5G35602, AT5G36905, AT5G37125, AT5G37250,
AT5G37570, AT5G38300, AT5G38610, AT5G39030, AT5G40050, AT5G40470, AT5G40700, AT5G40860, AT5G41675, AT5G43020, AT5G43405, AT5G45210, AT5G45650, AT5G45905, AT5G47060, AT5G47430, AT5G48220, AT5G49120, AT5G49138, AT5G49500, AT5G49746, AT5G49870, AT5G52330, AT5G54865, AT5G55180,
AT5G56240, AT5G56460, AT5G57000, AT5G57410, AT5G57610, AT5G57885, AT5G58005, AT5G58110, AT5G58610, AT5G59020, AT5G60130, AT5G60840, AT5G61190, AT5G61997, AT5G62570, AT5G62890, AT5G62960, AT5G64780, AT5G65470, AT5G65533, AT5G65900, AT5G66290, AT5G66770, AT5G67455, ATCSLA09,
ATHB-15, ATHM3, ATRER1C1, ATSIK, ATSRL1, BAM1, BBX16, BBX28, BBX9, BES1, BGAL1, BGAL10, BGAL12, BIM1, BIO2, BIP1, BON1, BON2, BOP1, BRG2, BRG3, BRI1, BRM, BT2, BT5,
BXL1, BXL2, BZIP34, BZIP61, BZR1, Cand7, CAS1, CAT8, CCA1, CDT1B, CEN2, CER1, CES, CESA1, CESA5, CESA6, CHX12, CHX23, CHX24, CIA2, CIP1, CKL2, CKX5, CMPG2, CNGC14,
COL4, COL9, COP1, COR314-TM2, COR47, cpHsc70-1, CRF10, CRK, CRN, CRY1, CSY3, CXIP2, CYCA1;2, CYP707A3, CYP79B2, CYP79B3, CYP79F1, DAN1, DCP2, DDF1, DIM1B, DIN10, DIS2, DMS11, DREB1A,
EBS1, ECA3, EDA4, ELF5, emb1187, emb2444, EME1B, EML3, ENT7, EPC1, ERF14, ERF4, ERMO2, ERS2, ESC, ESP1, EXL2, EXL3, EXO70H4, F8H, FAB1D, FBA5, FBH3, FLA12, FLA9,
FRO2, FRO3, FRS5, FTSH11, FU, GA3OX4, GBF2, GBF3, GCT, GGH1, GH9B10, GH9B17, GH9B9, GID1B, GLCAK, GLR5, GLY3, GolS2, GT2, GTE2, GTE7, HA2, HAM4, HAT2, HB-2,
HB16, HB17, HDA7, HDS, HMGB5, HSFA3, HY2, HY5, IAA10, IAMT1, ICL, IDD5, ILR2, INO, INT4, iPGAM1, IPT9, IQD1, iqd2, iqd32, Iqd4, KAK, KIPK, KLCR2, LAC16,
LBD18, LBD4, LBD41, LCR5, LCR66, LUG, LUL4, MAP65-1, MAP65-2, MIPS1, MIR862, MLP168, MRLK, MSL3, MYA1, MYB118, MYB120, NAC004, NAC007, NAC012, NAC048, NAC076, NAC083, NAC2, NAGS2,
NAS2, NBR1, NCED3, NEF1, NET2B, NET3A, NFXL1, NIA1, NIMIN-3, NPSN11, NST1, NTF2A, NUDT16, NUDX25, OASA2, OFP1, PAC, PAL3, PAP1, PERK12, PHR1, PIL1, PIL2, PIP3, PLA2-ALPHA,
PLAT3, PLDALPHA1, PME3, PnsL4, POM1, PRXCA, PSAL, PUB9, PYL5, PYL6, RABA4C, RAD23A, RALFL20, RALFL22, RAV1, RBL14, RBOH F, RBP47A, RBP47B, RDUF1, REV, REV3, RGA1, RHA2B, RHD3,
RING, RKF3, RLM3, RLP39, RLP40, RLP41, RLP42, RLT2, ROP1, RPK1, RPN1A, RPS15, RRP41, RSZ21, RTFL15, SAM1, SAUR21, SBE2.2, SBH2, SD2-5, SHS1, SHV3, SIG4, SNRK2.10, SNRK2.4,
SPIK, SPK1, SPL1, SPL10, SPL12, SSP4, STO, STP12, SULTR1;1, SWN, TAF15, TBL10, TCP11, TCP9, THAS1, TIC, Tic62, TIP1;3, TMO6, TPC1, TPPH, TPPI, TPR2, TPS11, TRM25,
TRP1, TRZ3, TSD2, UBA1, UBC16, UBC25, UBP26, UBQ10, UFO, UGT72E2, UGT73B5, UGT76D1, UMAMIT10, UNE12, UPL4, VAD1, VEL1, VLN1, VMA10, WAG1, WAG2, WIP3, WNK9, WRKY11, WRKY21,
WRKY39, WRKY47, WRR4, XIH, XLG1, XND1, ZAP1, ZFN2
